Organism: Rattus norvegicus
Source: miEAA, GO Annotations indirect mature

microRNAs (18):
- rno-miR-124-3p
- rno-miR-132-3p
- rno-miR-133a-3p
- rno-miR-133b-3p
- rno-miR-17-5p
- rno-miR-182
- rno-miR-190a-5p
- rno-miR-19b-3p
- rno-miR-206-3p
- rno-miR-212-3p
- rno-miR-27a-5p
- rno-miR-30a-5p
- rno-miR-30c-5p
- rno-miR-338-3p
- rno-miR-34a-5p
- rno-miR-383-5p
- rno-miR-433-3p
- rno-miR-98-5p

microRNA set: glucose homeostasis (GO:0042593)
